Organism: Homo sapiens
Source: UniBind robust binding sites (part 4 of 8)
Method: ChIP-seq peaks with a well-placed motif match, within 1000 bases of a transcription start site; from most of the collection's experiments

Genes with a site, most supported first, continued:
NDUFB7, HACL2, WIZ, ENSG00000269516, RAB8A, FAM32A, KLF2-DT, ENSG00000289330, ENSG00000279977, MED26, ENSG00000141979, SMIM7, ENSG00000268790, AC010319.5, PGLS, PGLS-DT, IQCN, PGPEP1, GDF15, UBA52, NR2C2AP, ATP13A1, ZNF506, ENSG00000267581, ZNF486,
ZNF737, ZNF714, ZNF708, ZNF738, ZNF429, ZNF100, ZNF724, ZNF675, AC092279.1, POP4, C19orf12, ENSG00000289030, NUDT19, ENSG00000267475, AC008738.6, AC008738.3, LSM14A, GARRE1, ZNF792, GRAMD1A, ENSG00000269303, ENSG00000288731, ENSG00000289246, AC002398.2, LINC00665,
ZNF566, ZNF566-AS1, ZNF529, ZNF529-AS1, ZNF790-AS1, ZNF607, ENSG00000267552, MAP4K1, EIF3K, AC011455.1, FBXO17, PAK4, SAMD4B, AC011445.2, EID2, LGALS17A, CCNP, MIR641, SERTAD1, AC010271.2, AC243960.1, ARHGEF1, ZNF574, ENSG00000289115, DEDD2,
ZNF526, MEGF8, ZNF230, ZNF230-DT, ZNF222, ENSG00000267022, ENSG00000267144, ZNF284, ZNF234, ENSG00000289428, ZNF226, AC138470.2, ZNF235, AC011481.1, RELB, TRAPPC6A, BLOC1S3, FOSB, VASP, FBXO46, FOXA3, PPP5C, AC008622.2, NPAS1, INAFM1,
ENSG00000278999, PLEKHA4, BAX, FTL, PPFIA3, C19orf73, RPL13A, PRR12, MIR5088, MED25, ENSG00000287001, POLD1, CTU1, SPACA6, FPR1, ZNF613, ZNF432, AC011468.5, ZNF836, AC010320.1, ZNF766, ZNF480, AC010320.3, ZNF28, ZNF468,
ZNF321P, ZNF160, ZNF761, DPRX, TSEN34, AC010327.5, AC010327.7, BRSK1, CCDC106, ZNF582, ZNF582-DT, ZFP28, PEG3, ZNF543, ZNF548, ENSG00000269533, ZNF17, ZNF749, ZNF530, ZNF134, ZNF776, ZNF606, ZNF606-AS1, ZNF135, LINC02560,
ZNF584, ENSG00000232098, AC012313.9, TRIM28, RN7SL525P, UBE2M, SH3YL1, ACP1, ENSG00000290112, TRAPPC12, AC108488.1, ID2-AS1, KIDINS220, CPSF3, GRHL1, RNU7-176P, E2F6, GREB1, NBAS, WDR35, WDR35-DT, PUM2, NDUFAF2P1, UBXN2A, FAM228A,
LOC124900541, ENSG00000233747, DNAJC27, DNAJC27-AS1, DNMT3A, RAB10, CENPA, IFT172, ZNF512, ENSG00000259080, TRMT61B, SLC30A6-DT, YIPF4, FEZ2, EIF2AK2, LINC02613, ENSG00000271443, MTA3, ZFP36L2, C1GALT1C1L, AC009236.1, ENSG00000228481, RN7SL817P, ATP6V1E2, FOXN2,
CCDC85A, LOC100129434, VRK2, AC068193.1, FANCL, AC007250.1, AHSA2P, FAM161A, ENSG00000289247, ENSG00000289943, VPS54, ENSG00000288932, SERTAD2, LOC105369167, MEIS1, PPP3R1-AS1, AC017083.1, ANTXR1, AAK1, SNRNP27, TIA1, AC012366.1, SMYD5, PRADC1, MOB1A,
WDR54, ENSG00000159239, C2orf81, AUP1, HTRA2, LOC102724482, LOC124906195, AC022210.2, TGOLN2, ENSG00000290110, CAPG, VAMP5, RMND5A, RNF103-CHMP3, ANAPC1P2, MRPS5, FAHD2A, ENSG00000248821, AC012307.1, TMEM127, NEURL3, LOC124900516, UNC50, COA5, MITD1,
MRPL30, RPL31, AC016738.1, RNF149, MIR5696, IL1R1, SLC67A2, GCC2-AS1, ENSG00000259863, BCL2L11, MIR4435-2HG, TMEM87B, AC093675.1, IL1B, ENSG00000224967, CCDC93, ENSG00000279227, RALB, LIMS2, LINC02572, ENSG00000286957, VMA22, IMP4, AC097532.2, AC097532.3,
ACVR2A, CD302, AC009961.4, AC019197.1, ENSG00000236107, STK39, NOSTRIN, PHOSPHO2, CFAP210, ENSG00000213160, HAT1, DLX2, DLX2-DT, LOC105373742, ALDH7A1P2, OLA1, RNU6-1290P, LNPK, ENSG00000237380, AC074286.1, IFT70B, PRKRA, PJVK, PLEKHA3, CWC22,
ITPRID2, NUP35, OSGEPL1, OSGEPL1-AS1, STAT1, SLC39A10, PGAP1, ENSG00000287299, SGO2, ENSG00000291279, CFLAR-AS1, ALS2, PSMA2P3, AC079354.2, NBEAL1, INO80D, CCNYL1, RPSAP27, CPS1, SPAG16, ENSG00000196096, ABCA12, LOC124907978, RUFY4, CATIP,
CATIP-AS2, RNF25, STK36, CNPPD1, ZFAND2B, DNPEP-AS1, CHPF, TMEM198, AC067956.1, ENSG00000233868, AGFG1, MIR5703, DNER, SP110, SP100, LINC01907, CAB39, ARMC9, AC017104.3, EIF4E2, TIGD1, MIR5001, GIGYF2, UGT1A11P, ENSG00000248114,
UBE2F, UBE2F-SCLY, PER2, ENSG00000283635, SEPTIN2, FARP2, LOC105373973, BOK, LOC105373974, NEU4, ENSG00000289556, C20orf96, NRSN2-AS1, CSNK2A1, ENSG00000274269, SIRPA, PDYN-AS1, PCED1A, VPS16, ATRN, MAVS, ADRA1D, AL133396.2, RASSF2, TRMT6,
MCM8, ENSG00000286235, FERMT1, AL050403.2, TASP1, BFSP1, RBBP9, SEC23B, AL136090.1, NAA20, CFAP61, CRNKL1, CD93, AL078587.1, AL078587.2, FRG1CP, ENSG00000291100, ENSG00000286311, NECAB3, EIF2S2, MAP1LC3A, ACSS2, TRPC4AP, MIR1289-1, ERGIC3,
CPNE1, RBM12, SCAND1, AL035420.1, ENSG00000232406, MAFB, OSER1, OSER1-DT, TOMM34, PCIF1, AL162458.1, NCOA5, RNU6-563P, B4GALT5, DPM1, MOCS3, ZNF217, AC006076.1, VAPB, NELFCD, ENSG00000285091, CTSZ, LOC105372705, MTG2, ENSG00000289537,
ENSG00000130703, OGFR, ENSG00000229299, SAMD10, PRPF6, AL355803.1, TCEA2, ENSG00000286146, LOC105377134, LINC02920, ENSG00000288536, AJ009632.2, C21orf91, AP001442.1, LINC01426, ENSG00000159216, AP000692.2, HLCS, AP001432.1, HMGN1, AP001619.1, ZBTB21, ZNF295-AS1, PDE9A, MIR6070,
TMEM97P1, PFKL, ENSG00000274225, PTTG1IP, ENSG00000289009, ITGB2, SPATC1L, AC007064.2, DGCR2, CLTCL1, ENSG00000287146, ENSG00000281548, DGCR8, TRMT2A, RANBP1, ZDHHC8, ZNF74, KLHL22, LINC01637, P2RX6, ENSG00000284130, SDF2L1, AP000553.3, AP000553.9, ENSG00000224086,
RSPH14, ENSG00000227755, GUSBP11, ENSG00000290440, MIF, LRRC75B, TPST2, AL020994.1, PITPNB, TTC28-AS1, ENSG00000277460, CHEK2, Z93930.3, ZNRF3, AC004882.3, TBC1D10A, GAL3ST1, OSBP2, MIR3928, EIF4ENIF1, AL096701.4, PRR14L, TOM1, AL008635.1, RBFOX2,
APOL2, TXN2, MPST, C1QTNF6, TRIOBP, PLA2G6, CSNK1E, ENSG00000228620, ENSG00000286144, GTPBP1, AL021707.3, AL021707.5, PDGFB, ADSL, ENSG00000284431, ENSG00000235513, ZC3H7B, POLR3H, PMM1, CYP2D6, LOC105377203, TCF20, RTL6, LINC00229, PRR5,
FBLN1, RNU6-1161P, ENSG00000182257, AL121672.3, ENSG00000289858, TBC1D22A, BX539320.1, MAPK11, CHKB, CHKB-DT, ITPR1-DT, CRELD1, GHRLOS, ENSG00000276678, TIMP4, RAF1, ENSG00000290072, TMEM40, MRPS25, EAF1, ANKRD28, AC091493.1, SLC4A7, ENSG00000283563, LINC01985,
LRRFIP2, ENSG00000290046, ACAA1, GORASP1, TTC21A, RPSA, CTNNB1, RPL7AP83, SEC22C, NKTR, ENSG00000230084, SNRK, ZNF852, LARS2, AC099782.2, FYCO1, ENSG00000288717, FAM240A, PRSS50, AC134772.1, ENSG00000228350, P4HTM, LOC124909376, USP4, GPX1,
APEH, IP6K1, RBM6, RBM5, MIR6872, MAPKAPK3, TEX264, LOC124906237, ENSG00000272762, WDR82, PHF7, BAP1, SPCS1, NEK4, CACNA2D3-AS1, CCDC66, PDHA1P1, FAM107A, ENSG00000239926, MAGI1, EIF4E3, SHQ1, PDZRN3-AS1, FAM86DP, LINC02018,
LINC00506, MIR4795, ARL6, CRYBG3, ENSG00000282527, RIOX2, NXPE3, CBLB, ENSG00000288848, SLC35A5, ATG3, GTPBP8, AC074044.1, ZBTB20-AS3, AC092468.1, POGLUT1, PLA1A, COX17, EAF2, IQCB1, HACD2, ENSG00000239523, MYLK, UMPS, ENSG00000288713,
HEG1, ZNF148, ENSG00000289324, LINC02614, AC092903.2, ISY1, ISY1-RAB43, ENSG00000288996, RPL32P3, ASTE1, NEK11, NUDT16, NUDT16-DT, DNAJC13, TF, ANAPC13, CEP63, ENSG00000288700, RBP1, SLC25A36, PLS1, CHST2, ENSG00000279320, CPB1, COMMD2,
ERICH6, ERICH6-AS1, P2RY12, RAP2B, ENSG00000238755, DHX36, LOC105374171, KCNAB1, ENSG00000240875, LEKR1, PTX3, SCHIP1, IFT80, SMC4, NMD3, PDCD10, SERPINI1, MYNN, PRKCI, SKIL, RPL22L1, PLD1, ECT2, RNU6-1233P, ENSG00000270321,
FXR1, ATP11B, ENSG00000240063, KLHL6, ABCC5-AS1, DVL3, FAM131A, THPO, ENSG00000289500, EHHADH-AS1, MIR548AQ, OPA1, EEF1A1P23, LINC02028, ENSG00000289385, ENSG00000231770, SDHAP2, TNK2, PAK2, NCBP2, NCBP2AS2, PIGZ, DLG1, AC128709.1, LOC105374308,
AC128709.3, ENSG00000248564, ATP5ME, MYL5, SLC49A3, PCGF3, FGFRL1, MXD4, ADD1, NOP14, GRK4, TMEM128, ENSG00000289032, STX18, STX18-AS1, EVC, S100P, ENSG00000279859, TBC1D14, AC097382.3, CFAP184-OT1, AFAP1, CPEB2, CPEB2-DT, QDPR,
CLRN2, ADGRA3, PPARGC1A, DHX15, CCDC149, TBC1D19, PCDH7, RELL1, TLR1, WDR19, ENSG00000249207, SMIM14, SMIM14-DT, NIPAL1, SLAIN2, OCIAD2, LRRC66, USP46, USP46-DT, SNORA26, AC104066.4, PAICS, PPAT, ENSG00000162840, ENSG00000289942,
RUFY3, COX18, CXCL8, CXCL2, ENSG00000289241, MTHFD2L, AC093677.2, AREG, BTC, NUP54, ENSG00000286074, FAM47E, STBD1, AC034139.1, ENSG00000233860, SOWAHB, CNOT6L, PRDM8, COQ2, GPAT3, WDFY3, WDFY3-AS2, MAPK10, PTPN13, AFF1,
PKD2, PPM1K, PPM1K-DT, ENSG00000289532, DDIT4L, DDIT4L-AS1, PAPSS1, SEC24B, SEC24B-AS1, PLA2G12A, ANK2, METTL14, METTL14-DT, FABP2, PDE5A, BLTP1, BBS12, ENSG00000224786, FGF2, AFG2A, NUDT6, SPRY1, LOC124900775, HSPA4L, PLK4,
LARP1B, PGRMC2, LINC02615, AC078850.2, C4orf33, ELF2, MAML3, SCOC, ENSG00000196951, IL15, GUSBP5, ZNF827, TMEM184C, ENSG00000251298, LRBA, MND1, PDGFC, FNIP2, NEK1, AADAT, LINC01612, GALNT7, GALNT7-DT, AC074194.1, AC099343.2,
IRF2-DT, AC099343.4, SNX25, ENSG00000248949, NDUFS6, MRPL36, DAP, DAP-DT, RNA5SP179, GOLPH3, ENSG00000272086, ZFR, TMEM183AP2, TARS1, ENSG00000249572, ENSG00000250767, RAI14, BRIX1, NADK2, RANBP3L, SLC1A3, LIFR, LIFR-AS1, FYB1, AC114977.2,
TTC33, PRELID3BP5, AC008875.3, ENSG00000286656, ENSG00000289206, ANXA2R-AS1, ZBTB35, HMGCS1, C5orf34, AC114956.1, PARP8, ENSG00000289056, PELO, ITGA1, GPX8, RNU6-299P, MAP3K1, MCCC2, MRPS27, ANKRD31, PDE8B, LOC124901013, SERINC5, ENSG00000288741, SSBP2,
AC026726.1, RASA1, CETN3, CETN3-AS1, LYSMD3, ARRDC3, ARSK, SKIC3, RFESD, AC008840.1, GGCTP1, CHD1, LOC100289230, ST8SIA4, ENSG00000289912, EPB41L4A-DT, DCP2, PGGT1B, AC008494.3, SNCAIP-AS3, SNX2, CSNK1G3, ENSG00000288766, ENSG00000248752, GRAMD2B,
ISOC1, IL13, AFF4, PPP2CA, MIR3661, ENSG00000270177, ENSG00000272772, AC005355.1, JADE2, TXNDC15, TGFBI, CDC23, ENSG00000289267, SLC23A1, SPATA24, NRG2, ANKHD1-DT, EIF4EBP3, TAF7, ENSG00000288095, RELL2, DELE1, SPRY4, PRELID2, RBM27-POU4F3,
FBXO38, GRPEL2, ENSG00000285736, TIGD6, CSF1R, TCOF1, ENSG00000254333, SYNPO, RBM22, ENSG00000289970, ATP6V1G1P5, AC011374.1, SAP30L, SAP30L-AS1, GEMIN5, MED7, RNF145, HMMR, NUDCD2, RARS1, PANK3, ENSG00000254192, SLIT3, SPDL1, MIR3912,
LOC105377724, LOC105377727, ENSG00000288737, ATP6V0E1, ENSG00000253428, CPEB4, CPLX2, LMAN2, HMGB3P22, MGAT1, ENSG00000280161, FOXC1, GMDS, WRNIP1, SERPINB9, ECI2-DT, RPP40, NRN1, SSR1, RIOK1, CAGE1, PAK1IP1, C6orf52, TMEM14C, SMIM13,
AL022724.2, HIVEP1, EDN1, PHACTR1, GFOD1, ENSG00000234261, RNU6-645P, KIF13A, RNF144B, ENSG00000289981, ARMH2, ENSG00000282804, CMAHP, H2AC4, H2BC4, ENSG00000291338, ENSG00000289117, H4C6, H3C7, LOC105374988, H2AC11, AL021918.3, H2BC17, H2AC17, ZKSCAN4,
ZSCAN26, ENSG00000276302, ZSCAN12, ENSG00000287279, HLA-F-AS1, ENSG00000227758, ENSG00000273340, ENSG00000227766, POLR1H, POLR1HASP, ENSG00000278773, ENSG00000270604, ENSG00000224936, ABCF1, ENSG00000290047, C6orf136, PPP1R18, ENSG00000272273, PSORS1C1, ENSG00000230994, ENSG00000256851, VWA7, SNORD48, SNHG32, NEU1,
CFB, FKBPL, TAP2, ENSG00000250264, HSD17B8, HCG25, DAXX, ENSG00000288879, SMIM29, SMIM29-AS1, NUDT3, SAYSD1, LINC01276, FOXP4, ENSG00000124593, FRS3, PRICKLE4, CCND3, TAF8, TBCC, BICRAL, PEX6, PPP2R5D, PPP2R5D-DT, KLHDC3,
MEA1, MRPL2, KLC4, SLC22A7, ZNF318, ENSG00000287055, LOC124901321, AARS2, CD2AP, ENSG00000270761, EFHC1, ENSG00000237674, NANOGP3, SCAT8, LMBRD1, OGFRL1, LINC00472, HMGN3, LCA5, AL391840.3, DOP1A, PGM3, RWDD2A, PRSS35, TBX18,
SNORD50B, ENSG00000213204, CFAP206, PNRC1, LYRM2, ENSG00000216378, PREP, ENSG00000286084, ENSG00000272476, Z95118.2, CDK19, SLC16A10, LINC02518, TSPYL1, TRAPPC3L, CALHM5, CEP85L, ENSG00000218180, ENSG00000277408, TPD52L1, ECHDC1, PTPRK, ENSG00000289190, LOC100421775, LINC01013,
TBPL1, LOC128092253, LINC03002, AHI1, AHI1-DT, PDE7B, MTFR2, HEBP2, ABRACL, CITED2, MIR3668, PEX3, ADAT2, ENSG00000278206, FUCA2, PHACTR2, PLAGL1, FBXO30, EPM2A-DT, ZC3H12D, RAET1E, ENSG00000285991, ULBP1, AL450344.3, PLEKHG1,
AL138733.2, SYNE1-AS1, FBXO5, AL080276.2, SCAF8, EZR, LPAL2, PACRG-AS1, Z97205.2, CCR6, AL121935.1, LINC01558, AFDN, AL596442.2, FAM120B, ENSG00000225981, TMEM184A, ELFN1-AS1, TNRC18, FBXL18, CYTH3, ENSG00000273252, PHF14, AC006482.1, POLR1F,
IL6, IL6-AS1, HYCC1, TRA2A, OSBPL3, LINC03007, HOXA4, AC004549.1, CREB5, PRR15, ENSG00000283618, ZNRF2, KBTBD2, BBS9, ENSG00000228015, NPSR1-AS1, EEPD1, YAE1-DT, YAE1, ENSG00000290065, PSMA2, ENSG00000256646, POLM, NPC1L1, OGDH,
ZMIZ2, SEPTIN7P2, ENSG00000291208, LINC03211, TNS3, HUS1, PHKG1, LINC03006, VKORC1L1, LINC00174, LINC03011, AUTS2, AC211476.2, BCL7B, BUD23, DNAJC30, ELN, GTF2IRD1, GTF2IRD2B, TMEM120A, RSBN1L, APTR, GNAI1, SEMA3D, STEAP2,
LRRD1, GATAD1, TMBIM7P, AC007566.1, CDK6, CASD1, SGCE, PEG10, PPP1R9A, PON2, MIR591, BRI3, PTCD1, CPSF4, ZBED8L, AZGP1, ZSCAN21, MBLAC1, AC073842.2, LAMTOR4, ENSG00000288976, AGFG2, SRRT, SERPINE1, CLDN15,
POLR2J, FBXL13, ARMC10, NAPEPLD, NAMPT-AS1, CCDC71L, DNAJB9, THAP5, TMEM168, ENSG00000004866, ST7-OT4, ST7-AS1, ENSG00000273571, ENSG00000273596, ENSG00000288635, LSM8, WASL, WASL-DT, METTL2B, OPN1SW, KCP, LOC105375501, ZC3HC1, KLHDC10, ENSG00000277269,
MKLN1-AS, PLXNA4, RNU6-92P, ZC3HAV1L, ENSG00000271537, SLC37A3, RAB19, ENSG00000285904, NDUFB2, NDUFB2-AS1, TRBV8-1, GSTK1, RNY4, RNY1, GHET1, ZNF775, LINC01003, UBE3C, DNAJB6, MIR5707, ENSG00000279852, ENSG00000253853, ERI1, PINX1, ENSG00000255144,
FAM86B1, AC145124.1, AC011586.1, PDGFRL, MTUS1, BMP1, SLC39A14, PPP3CC, PDLIM2, ENSG00000248235, BIN3, PEBP4, RHOBTB2, RHOBTB2-AS1, PTK2B, CLU, MIR6843, SCARA5, EXTL3-AS1, KIF13B, DCTN6, DCTN6-DT, RBPMS, RBPMS-AS1, BRF2,
ASH2L, AC084024.3, PLPP5, LINC03042, PLEKHA2, ADAM9, TM2D2, SLC20A2, SMIM19, AC013701.2, AC064807.3, CHCHD7, AC022182.2, MIR4470, MTFR1, ENSG00000245910, ARFGEF1, ARFGEF1-DT, PREX2, NCOA2, LACTB2, XKR9, ENSG00000285579, ZNF704, FABP4,
LRRCC1, ENSG00000260493, WWP1-AS1, PARAIL, LOC124906712, TMEM67, ESRP1, POP1, RIDA, ENSG00000253180, COX6C, AC105328.1, PABPC1, LINC02845, AP001208.1, LOC101927245, ENSG00000253669, ENSG00000253320, ATP6V1C1, AP003550.1, TRPS1, MED30, ENPP2, RNA5SP277, MTBP,
MRPL13, ENSG00000253819, AC016405.2, TBC1D31, C8orf76, TYW2, SQLE, NSMCE2, WASHC5, ENSG00000253111, AC084116.1, NDRG1, ENSG00000283197, LOC101927822, ZFAT, KHDRBS3, AC040914.1, SLC45A4, JRK, ENSG00000291308, ZC3H3, RN7SKP175, AC067930.8, GSDMD, PARP10,
EXOSC4, AC109322.1, ENSG00000290230, SHARPIN, MAF1, DGAT1, ZNF252P-AS1, ZNF252P, SPATA6L, AL353151.2, ENSG00000232946, AL513412.1, LURAP1L-AS1, NFIB, TTC39B, CNTLN, DENND4C, KLHL9, CDKN2A, CDKN2B, PLAA, DNAJA1, UBE2R2-AS1, DCAF12, UBAP1,
RNA5SP282, SPMIP6, IL11RA, SPATA31G1, UNC13B, CIMIP2B, CREB3, TLN1, MIR6853, GBA2, RGP1, AL133410.2, AL512604.3, EBLN3P, ZCCHC7, LOC105376034, TOMM5, ENSG00000256966, SHB, FRG1HP, LOC124906869, LINC01410, ANXA1, VPS13A, VPS13A-AS1,
GNAQ, KIF27, ENSG00000235819, SECISBP2, LINC03062, AL162585.1, SPTLC1, IARS1, ECM2, NINJ1, FAM120AOS, PHF2, ZNF169, PTCH1, CDC14B, PRXL2C, TRMO, AL499604.1, NANS, RN7SL794P, AL359710.1, OR13D2P, SLC44A1, PALM2AKAP2, ZNF618,
ORM1, TMEM268, DELEC1, PAPPA, PSMD5, STOM, LOC102723324, RABGAP1, ENSG00000286718, WDR38, ARPC5L, PPP6C, ZBTB43, ANGPTL2, SH2D3C, ENG, AL360268.1, GLE1, SPTAN1, LOC101929270, ZDHHC12, ENSG00000223478, LINC01503, TOR1A, C9orf78,
USP20, LOC128092248, QRFP, FIBCD1, PLPP7, ENSG00000289000, SETX, GTF3C4, DDX31, RALGDS, MED22, RPL7A, BRD3, OLFM1, MRPS2, PIERCE1, TMEM250, CARD9, ENSG00000289701, SEC16A, ABCA2, LINC02908, SLC25A6, CD99P1, MIR6089,
LINC03112, GYG2, ARSD, ARSF, ENSG00000225076, TMSB4X, TCEANC, RAB9A, OFD1, TRAPPC2, PIR, TXLNG, RBBP7, PHKA2, ENSG00000286724, MAP7D2, MBTPS2, PCYT1B, POLA1, ENSG00000224589, AF241728.2, AL592164.2, USP9X, MAOA, FUNDC1,
KRABD4, RGN, UXT, UXT-AS1, WAS, ENSG00000288053, SHROOM4, TSPYL2, IQSEC2, MAGED2, ENSG00000288739, AMER1, AL356317.2, ZC4H2, LAS1L, AWAT2, RNA5SP507, MED12, ITGB1BP2, SRPX2, CENPI, BTK, RPL36A, RPL36A-HNRNPH2, GLA,
HNRNPH2, FAM199X, RBM41, ENSG00000289923, ALG13, STEEP1, RNF113A, NDUFA1, C1GALT1C1, AC002377.1, STAG2, ENSG00000232412, AIFM1, AL139234.1, RAP2C, RAP2C-AS1, ENSG00000232068, LINC02243, RTL8A, ZNF75D, ZNF449, ATP11C, EOLA1, ENSG00000241489, EOLA1-DT,
ZNF185, PLXNB3, TMEM187, EMD, LAGE3, FUNDC2, SPRY3, LINC00278, ENSG00000233070, ENSG00000234620, MTND2P28, MTND1P23, HES4, ACAP3, DVL1, MXRA8, ANKRD65, TMEM52, ENSG00000238164, ENSG00000289610, TP73-AS2, LRRC47, RNF207, ENSG00000226944, NOL9,
TAS1R1, ZBTB48, PARK7, RNU6-304P, SLC2A5, ENSG00000289914, SPSB1, PIK3CD-AS1, AL357140.4, HSPE1P24, MAD2L2, AGTRAP, MIIP, RPL10P17, LOC124900427, DHRS3, ENSG00000288927, CFAP107, PRDM2, AL357873.1, CASP9, DDI2, FBLIM1, ZBTB17, ENSG00000227959,
SZRD1, CROCCP3, ENSG00000186301, ARHGEF10L, RNF186, RNF186-AS1, VWA5B1, AL139254.1, ENSG00000235432, NBPF3, HSPG2, MIR6127, C1QC, ENSG00000289014, ZNF436-AS1, AL109936.2, TCEA3, GALE, MYOM3, RCAN3, RSRP1, AL031432.3, RHCE, MACO1, LDLRAP1,
AUNIP, AL033528.2, ENSG00000278572, SH3BGRL3, CD52, HMGN2, ZDHHC18, GPN2, CHMP1AP1, EYA3, MED18, ENSG00000289291, EPB41, MECR, SERINC2, PEF1, ENSG00000235790, AC114488.3, SPOCD1, AL136115.2, DCDC2B, ZBTB8A, SYNC, RNF19B, AK2,
ENSG00000278997, PHC2, HMGB4, NCDN, KIAA0319L, CLSPN, AGO1, AL591845.1, CDCA8, YRDC, RPS2P13, MIR3659HG, MIR3659, MYCBP, ENSG00000273637, RHBDL2, PPIEL, PPT1, ENSG00000204060, GUCA2B, PPIH, SZT2-AS1, MIR6735, ARTN, ATP6V0B,
ENSG00000285649, CCDC24, SNORD46, AKR1A1, GPBP1L1, KLHL27, LURAP1, FAAH, MKNK1-AS1, EFCAB14, CYP4B1, CYP4A11, PDZK1IP1, TAL1, FOXD2-AS1, ENSG00000279096, FAF1, ENSG00000290102, RPS2P8, EPS15, CC2D1B, AL513218.2, TUT4, COA7, ENSG00000235563,
CZIB, CZIB-DT, TTC4, PARS2, USP24, PIGQP1, C8B, DAB1, MYSM1, ENSG00000283445, JUN, LINC02777, AL592431.2, RPSAP65, ROR1, AK4, RNU4-88P, RNU6-1031P, ENSG00000238139, ELOCP18, LRRC40, SRSF11, AL513285.1, PTGER3, NEGR1,
AC105271.1, ZZZ3, NEXN-AS1, PTGFR, RPF1, LPAR3, DNAI3, DDAH1, AC092807.3, MIR7856, ENSG00000286758, GBP1, GBP2, GBP1P1, LRRC8C, LRRC8C-DT, ENSG00000271949, AL161797.1, ZNF644, HFM1, ENSG00000225505, MTF2, RWDD3, RWDD3-DT, SNX7,
SLC35A3, AC118553.1, ENSG00000283761, ENSG00000230402, SLC30A7, VAV3, AMIGO1, AMPD2, GSTM4, GSTM1, STRIP1, LOC105378895, CYMP, CEPT1, DRAM2, AL355816.2, DENND2D, AL390195.1, RAP1A, KCND3-IT1, LINC01750, ST7L, CAPZA1, RHOC, AL390242.1,
MAGI3, AP4B1-AS1, ENSG00000270780, BCAS2, TTF2, LOC105378933, AL139420.2, ENSG00000223575, AL359915.1, LINC01780, ENSG00000187481, REG4, RNU6-465P, RNVU1-4, LINC02798, ENSG00000223495, KMT2CP3, NBPF12, RNVU1-8, CCT8P1, FMO5, CHD1L, BCL9, PDZK1P1, NBPF11,
RNVU1-21, MIR5087, RNVU1-2, MIR6077, ENSG00000206828, LINC00869, VPS45, ENSG00000285184, ENSG00000285554, PRPF3, FALEC, RN7SL600P, GOLPH3L, C1orf56, AL592424.1, TMOD4, PIP5K1A, SNX27, TDRKH, TDRKH-AS1, RORC, S100A11, LCEP2, LCEP1, LCE7A,
ENSG00000238279, S100A6, S100A5, RAB13, ENSG00000285641, IL6R-AS1, KCNN3, LENEP, ZBTB7B, ENSG00000289103, EFNA1, GBA1LP, FDPS, ENSG00000203761, RXFP4, ARHGEF2-AS2, GLMP, AL590666.4, NTRK1, LRRC71, ETV3L, CYCSP52, AL138899.1, OR2AQ1P, CFAP45,
MIR4259, ENSG00000279430, ATP1A4, DCAF8-DT, NHLH1, CD244, F11R, USP21, AL590714.1, MIR5187, MPZ, FCGR3A, OLFML2B, HSD17B7, RPL21P27, UCK2, Z99943.1, ENSG00000250762, TIPRL, LINC00626, AL031726.2, ATP1B1, CCDC181, SELL, SCYL3,
MIR1295A, MIR1295B, FMO1, MYOCOS, VAMP4, ENSG00000213060, DNM3, PIGC, AL008626.1, COP1, ENSG00000236021, CRYZL2P, ENSG00000273062, FAM20B, ABL2, QSOX1, AL162431.1, STX6, IER5, ENSG00000289589, ENSG00000228918, GLUL, ENSG00000287808, RNA5SP72, GS1-204I12.4,
HMCN1, PDC, PDC-AS1, RGS2-AS1, CSRP1, MIR5191, ENSG00000234678, ARL8A, PTPRVP, ACTG1P25, ENSG00000291234, KLHL12, PPFIA4, FMOD, LOC128031836, LINC00303, REN, PLEKHA6, NFASC, KLHDC8A, SLC41A1, ENSG00000286619, IKBKE, AC244034.2, MAPKAPK2,
ENSG00000203709, KCNH1, LINC00467, ENSG00000287033, NTRAS, AL356310.1, LPGAT1, LPGAT1-AS1, RN7SKP98, AC092803.4, RPS6KC1, SMYD2, CENPF, ENSG00000286231, LINC01352, AL445423.1, ENSG00000289142, LINC02257, CAPN2, TP53BP2, ENSG00000288999, LOC101927143, CNIH4, AC099066.1, AL591895.1,
H3-3A, LINC01703, STUM, ITPKB-IT1, ITPKB, CTSBP1, CDC42BPA, ENSG00000237193, AL139288.1, RNF187, ENSG00000279306, RNA5S12, LINC02815, ENSG00000225984, GALNT2, PGBD5, LOC124904544, TRIM67-AS1, SIPA1L2, NTPCR, LINC00184, LNCATV, TOMM20, LOC124904559, ENSG00000235674,
ERO1B, LGALS8-AS1, HEATR1, MTR, ADH5P3, AL358176.4, FH, ENSG00000232059, HNRNPU, BX323046.1, ENSG00000272195, RNU6-999P, KIF26B, ENSG00000290683, ZNF692, ZNF692-DT, PGBD2, GTPBP4, AL359878.1, WDR37, RNU6-163P, ENSG00000224251, AL355303.2, ENSG00000291045, RN7SL445P,
ITIH5, RNA5SP299, CELF2, USP6NL-AS1, PRPF18, CDNF, HSPA14, MSANTD7, MEIG1, ENSG00000228547, OLAH, RPP38, RPP38-DT, ENSG00000234961, MIR1915HG, ENSG00000289528, ARHGAP21, PRTFDC1, AL512598.1, AL160291.1, MAP3K8, RN7SL63P, ZEB1, ENSG00000217094, ENSG00000283000,
CCNY, ENSG00000271335, ENSG00000236514, LINC02623, ENSG00000226790, ENSG00000226808, CXCL12, ENSG00000214089, RASSF4, TMEM72-AS1, AL353801.3, PARGP1, TIMM23, ENSG00000254929, AC035139.1, AC060234.1, ENSG00000226200, ASAH2B, AL589794.2, PRKG1, ENSG00000289270, CISD1, SLC16A9, CDK1, EGR2,
TET1, HK1, TACR2, AIFM2, SGPL1, ENSG00000289738, CHST3, SPOCK2, ENSG00000280166, ENSG00000288559, AC073389.1, RPSAP6, VDAC2, ZNF503, ZNF503-AS2, LRMDA, RNA5SP321, AL133481.1, PRXL2A, TSPAN14, RNU6-441P, WAPL, WAPL-DT, LDB3, ADIRF,
ENSG00000272734, RNU6-529P, NUTM2A-AS1, ATAD1, CFL1P1, IFIT2, IFIT1, KIF20B, AL157400.3, EXOC6, FFAR4, PDE6C, NOC3L, TBC1D12, AL138759.1, PDLIM1, SORBS1, ENTPD1, BLNK, PIK3AP1, LCOR, FRAT1, MORN4, R3HCC1L, LOXL4,
GOT1-DT, ENTPD7, AL133353.1, COX15, CUTC, ENSG00000285932, NANOGP6, DNMBP, PHB1P9, BLOC1S2, SEMA4G, MRPL43, TWNK, LZTS2, ENSG00000288844, NPM3, ELOVL3, SUFU, TRIM8, AS3MT, PCGF6, CALHM2, ENSG00000289972, SH3PXD2A, CFAP43,
GSTO1, GPAM, ZDHHC6, VTI1A, LOC107984270, FAM204A, RPL17P36, MCMBP, PLEKHA1, OAT, FAM53B, ABRAXAS2, AL731577.2, ENSG00000289280, ADAM12, AL162274.1, LINC02870, AL592071.1, TUBGCP2, ZNF511, ZNF511-PRAP1, PRAP1, ECHS1, MIR3944, MTG1,
ENSG00000255533, ENSG00000279672, CEND1, SLC25A22, PANO1, AP006621.1, CHID1, TOLLIP-DT, MOB2, KRTAP5-4, CTSD, ENSG00000230834, RPL26P30, TSSC2, TRIM68, OR51D1, OR51E2, OR51C1, HBG2, ENSG00000284931, LOC101927825, HPX, ARFIP2, TIMM10B, ENSG00000283977,
SYT9-AS1, PPFIBP2, CYB5R2, TMEM9B, ENSG00000254860, AC079296.2, TMEM41B, WEE1, SWAP70, LINC02709, ADM, RNF141, IRAG1-AS1, ZBED5, ZBED5-AS1, GALNT18-AS1, ENSG00000254791, LINC02545, AC009869.1, ENSG00000213785, PLEKHA7, OR7E14P, NUCB2, KCNC1, HPS5,
GTF2H1, UEVLD, SVIP, AC006299.1, FIBIN, LGR4, KIF18A, ELP4, IMMP1L, PAX6, RCN1, PRRG4, KIAA1549L, AL049629.1, CD59, LMO2, CAPRIN1, LOC101929918, CD44, CD44-DT, ENSG00000255109, TTC17, AC087276.2, HSD17B12, ENSG00000255267,
CHST1, AC044839.2, AC127035.1, PACSIN3, PSMC3, PTPMT1, SSRP1, YPEL4, BTBD18, LINC02739, PATL1-DT, AP000777.1, CCDC86, PRPF19, ENSG00000257052, VPS37C, CPSF7, SDHAF2, ENSG00000256591, MIR1908, AP001363.2, INTS5, POLR2G, TMEM179B, AP001160.3,
SNORD27, ENSG00000285388, SLC22A6, FLRT1, DNAJC4, PPP1R14B, PPP1R14B-AS1, CATSPERZ, SLC22A11, RASGRP2, PYGM, MAP4K2, ENSG00000270775, MRPL49, FAU, ENSG00000254455, LOC105369344, ENSG00000278144, ENSG00000277599, MALAT1, SCYL1, KCNK7, SIPA1, RELA, RELA-DT,
EFEMP2, CCDC85B, GAL3ST3, BRMS1, PELI3, TOP6BL, RCE1, MIR3163, ENSG00000179038, ANKRD13D, SSH3, AP003419.2, RAD9A, TMEM134, FAM86C2P, ALDH3B1, NDUFS8, GLTC1, ENSG00000250508, TPCN2, ENSG00000255606, LTO1, ENSG00000255539, ALG1L9P, NUMA1-AS1,
ARHGEF17-AS1, AP000763.4, LOC100419713, PAAF1, COA4, AP003717.1, UCP3, P4HA3, AP001372.1, SPCS2, XRRA1, OR2AT1P, AP001189.5, AP003119.3, ACER3, ENSG00000254988, PAK1, AQP11, AAMDC, USP35, KCTD21, TENM4-AS1, MIR708, DLG2, TMEM126B,
CCDC89, ENSG00000280385, FUT4, AMOTL1, ENSG00000255502, ANGPTL5, BIRC2, ENSG00000288833, TMEM123, MMP12, RPL21P96, CASP4, CASP1P2, AASDHPPT, KBTBD3, ENSG00000270969, SLC35F2, EXPH5, ZC3H12C, ALG9, HSPB2, HSPB2-C11orf52, RNU6-893P, ENSG00000213234, TTC12,
TTC12-DT, DRD2, CADM1, BUD13, BUD13-DT, BACE1, MPZL3, TTC36, AP004609.1, CENATAC, ENSG00000255121, HINFP, NHERF4, USP2, OAF, LOC101929227, SORL1, UBASH3B, JHY, CLMP, ENSG00000254449, VWA5A, OR8D2, FYRD1, SPA17,
SIAE, VSIG2, HEPACAM, CHEK1, ENSG00000288907, ENSG00000260209, DDX25, PUS3, CDON, RPUSD4, SIRAL1, FOXRED1, SRPRA, TIRAP, GSEC, ENSG00000257271, KIRREL3-AS3, LOC101929473, ENSG00000255057, ENSG00000274197, LINC02873, AP000911.1, ENSG00000256540, ERC1, AC004803.1,
LINC00942, CACNA2D4, AC005342.2, ENSG00000151067, FKBP4, AC005841.1, LOC124902860, TULP3, THCAT155, CCND2, ENSG00000285901, KCNA6-AS1, AC005906.2, ENSG00000255973, VWF, ENSG00000269968, CHD4, ENSG00000285238, ENSG00000111671, RPL13P5, CLSTN3, PEX5, AC018653.1, DPPA3, RPS20P29,
FAM66C, AC092745.5, RPSAP51, PHC1, KLRC1, BORCS5, LOH12CR2, GPRC5A, H4C16, WBP11, C12orf60, LMO3, PLEKHA5, RNU1-146P, PDE3A, ENSG00000257062, ENSG00000290524, ETNK1, ETNK1-DT, ENSG00000256353, BCAT1, ENSG00000255921, AC022367.1, RASSF8-AS1, BHLHE41,
AC022509.4, STK38L, PTHLH, CAPRIN2, LINC00941, AMN1, AMN1-AS1, RPLP2P4, DNM1L, YARS2, AC087588.3, ENSG00000257645, ABCD2, GXYLT1, PPHLN1, EEF1A1P17, TMEM117, ENSG00000273015, RPAP3, ENSG00000257433, ENSG00000257488, TMEM106C, ENSG00000279840, ZNF641, AC090115.1,
DRC2, RPL32P27, AC011603.3, DNAJC22, PRPF40B, BCDIN3D, LINC02395, LINC02396, AQP2, CERS5, AC008147.1, FAM186A, ENSG00000257246, AC068987.2, NR4A1AS, ATG101, AC055716.3, KRT78, EIF4B, MYG1-AS1, HOXC10, ENSG00000251151, MIR196A2, HOXC-AS2, HOXC8

Transcription factor: PPARG (peroxisome proliferator activated receptor gamma)
